Organism: Mus musculus
Source: Enrichr library miRTarBase 2017
Set type: experimentally supported targets of a microRNA
Resource: http://mirtarbase.mbc.nctu.edu.tw/

Genes (41):
- Acmsd (amino carboxymuconate semialdehyde decarboxylase)
- ACSM2A
- Btn1a1 (butyrophilin, subfamily 1, member A1)
- Cpm (carboxypeptidase M)
- Creb1 (cAMP responsive element binding protein 1)
- Cry2 (cryptochrome circadian regulator 2)
- Dcaf10 (DDB1 and CUL4 associated factor 10)
- Ddx27 (DEAD box helicase 27)
- Eif4e (eukaryotic translation initiation factor 4E)
- Evi2b (ecotropic viral integration site 2b)
- Faim2 (Fas apoptotic inhibitory molecule 2)
- Fat3 (FAT atypical cadherin 3)
- Gla (galactosidase, alpha)
- Gmeb1 (glucocorticoid modulatory element binding protein 1)
- Hdac7 (histone deacetylase 7)
- Hells (helicase, lymphoid specific)
- Herpud2 (HERPUD family member 2)
- Klf4 (Kruppel-like transcription factor 4 (gut))
- Magt1 (magnesium transporter 1)
- Mapkap1 (mitogen-activated protein kinase associated protein 1)
- Mknk1 (MAP kinase-interacting serine/threonine kinase 1)
- Mknk2 (MAP kinase-interacting serine/threonine kinase 2)
- Moap1 (modulator of apoptosis 1)
- Mtfmt (mitochondrial methionyl-tRNA formyltransferase)
- Myrip (myosin VIIA and Rab interacting protein)
- Nav2 (neuron navigator 2)
- Nipal4 (NIPA-like domain containing 4)
- Nlrp3 (NLR family, pyrin domain containing 3)
- Notch3 (notch 3)
- Nup133 (nucleoporin 133)
- Parp1 (poly (ADP-ribose) polymerase family, member 1)
- Pax6 (paired box 6)
- Polr2l (polymerase (RNA) II (DNA directed) polypeptide L)
- Mbp (myelin basic protein)
- Ptk2 (PTK2 protein tyrosine kinase 2)
- Rps6kb1 (ribosomal protein S6 kinase B1)
- Sike1 (suppressor of IKBKE 1)
- Sp1 (trans-acting transcription factor 1)
- Stxbp2 (syntaxin binding protein 2)
- Trappc13 (trafficking protein particle complex 13)
- ZNF778

Set: mmu-miR-7a-5p
